# detoxification of copper ion

Organism: Schizosaccharomyces pombe
Source: Gene Ontology annotations
Aspect: biological process
Evidence codes: IBA biological aspect of ancestor; IMP mutant phenotype

Any process that reduces or removes the toxicity of copper ion. These include transport of copper away from sensitive areas and to compartments or complexes whose purpose is sequestration of copper ion.

Genes annotated directly (1):
- pcs2 (phytochelatin synthetase): involved in, IMP PMID:10369673; IBA

Further genes annotated to more specific terms (1):
- ccs1 (superoxide dismutase Cu chaperone Ccs1)

Identifier: GO:0010273
Parent terms: is a detoxification of inorganic compound; part of stress response to copper ion
Child terms with annotated genes: cellular detoxification of copper ion (1)
